GO term: negative regulation of fibroblast proliferation
Species: Gallus gallus
Database: Gene Ontology annotations
Description: Any process that stops, prevents, or reduces the frequency, rate or extent of multiplication or reproduction of fibroblast cells.
Identifier: GO:0048147
Synonyms: down regulation of fibroblast proliferation; down-regulation of fibroblast proliferation; downregulation of fibroblast proliferation
Parent terms: is a negative regulation of cell population proliferation; is a regulation of fibroblast proliferation
Regulates: negatively regulates fibroblast proliferation
Aspect: biological process
Evidence codes: IDA direct assay; IEA electronic annotation; ISS sequence or structural similarity

Genes annotated directly (2):
- NF1 (neurofibromin 1): involved in, ISS
- IL8L2 (interleukin 8 like 2): involved in, IDA PMID:11781340

Genes annotated directly: involved in, IEA (9):
FTH1, PAWR, TRIM32, DAB2IP, MYC, SFRP1, B4GALT7, CDC73, TP53INP1
